AGBL5
Homo sapiens, miEAA, NPInter mature

microRNAs (9):
- hsa-miR-101-3p
- hsa-miR-1224-3p
- hsa-miR-1260a
- hsa-miR-1260b
- hsa-miR-3187-3p
- hsa-miR-4283
- hsa-miR-524-3p
- hsa-miR-550a-5p
- hsa-miR-718
